Disease: Coffin-Siris syndrome 10
Species: Danio rerio
Database: Alliance of Genome Resources disease annotations
Description: A Coffin-Siris syndrome characterized by mild to severe intellectual disability, global developmental delay, mild but distinct facial dysmorphism, fifth finger clinodactyly, and small stature that has material basis in heterozygous mutation in the SOX4 gene on chromosome 6p22.3.
Identifier: DOID:0112371
Synonyms: CSS10; IDDSDF; INTELLECTUAL DEVELOPMENTAL DISORDER WITH SPEECH DELAY AND DYSMORPHIC FACIES; SOX4-RELATED CONDITION
Parent terms: is a Coffin-Siris syndrome
Evidence codes: IEA electronic annotation

Associated genes (2):
- sox4a (SRY-box transcription factor 4a): implicated via orthology, IEA based on SOX4 (Hsa)
- sox4b (SRY-box transcription factor 4b): implicated via orthology, IEA based on SOX4 (Hsa)
